Organism: Homo sapiens
Source: Enrichr library Rummagene kinases
Set type: gene sets mined from supplementary tables of open-access papers
Resource: https://rummagene.com/

Genes (55):
- WT1 (WT1 transcription factor)
- SMARCD1 (SWI/SNF related BAF chromatin remodeling complex subunit D1)
- FANCD2 (FA complementation group D2)
- BTG1 (BTG anti-proliferation factor 1)
- PTK2 (protein tyrosine kinase 2)
- TRAF7 (TNF receptor associated factor 7)
- CYP2D7 (cytochrome P450 family 2 subfamily D member 7 (gene/pseudogene))
- BAP1 (BRCA1 associated deubiquitinase 1)
- GATA3 (GATA binding protein 3)
- SPEN (spen family transcriptional repressor)
- H3C14 (H3 clustered histone 14)
- KRAS (KRas proto-oncogene, GTPase)
- CTNNA1 (catenin alpha 1)
- FGF6 (fibroblast growth factor 6)
- H3C13 (H3 clustered histone 13)
- KDM5C (lysine demethylase 5C)
- FOXA1 (forkhead box A1)
- NSD1 (nuclear receptor binding SET domain protein 1)
- PPARG (peroxisome proliferator activated receptor gamma)
- SDHC (succinate dehydrogenase complex subunit C)
- ETV6 (ETS variant transcription factor 6)
- GRIN2A (glutamate ionotropic receptor NMDA type subunit 2A)
- CHEK2 (checkpoint kinase 2)
- CBL (Cbl proto-oncogene)
- VHL (von Hippel-Lindau tumor suppressor)
- FAT4 (FAT atypical cadherin 4)
- INSR (insulin receptor)
- CYP2D6 (cytochrome P450 family 2 subfamily D member 6 (gene/pseudogene))
- MAP2K2 (mitogen-activated protein kinase kinase 2)
- HDAC2 (histone deacetylase 2)
- IGF1R (insulin like growth factor 1 receptor)
- ZNF217 (zinc finger protein 217)
- H3C2 (H3 clustered histone 2)
- PALB2 (partner and localizer of BRCA2)
- STAT5A (signal transducer and activator of transcription 5A)
- MED12 (mediator complex subunit 12)
- MSH2 (mutS homolog 2)
- H3C15 (H3 clustered histone 15)
- BCR (BCR activator of RhoGEF and GTPase)
- ARAF (A-Raf proto-oncogene, serine/threonine kinase)
- PIK3CG (phosphatidylinositol-4,5-bisphosphate 3-kinase catalytic subunit gamma)
- ATM (ATM serine/threonine kinase)
- ERCC2 (ERCC excision repair 2, TFIIH core complex helicase subunit)
- RAD50 (RAD50 double strand break repair protein)
- DNMT3A (DNA methyltransferase 3 alpha)
- RPTOR (regulatory associated protein of MTOR complex 1)
- EPHA2 (EPH receptor A2)
- TMPRSS2 (transmembrane serine protease 2)
- CD79B (CD79b molecule)
- HNF1B (HNF1 homeobox B)
- RBM10 (RNA binding motif protein 10)
- TERT (telomerase reverse transcriptase)
- CDKN1B (cyclin dependent kinase inhibitor 1B)
- NFKBIA (NFKB inhibitor alpha)
- PDGFRA (platelet derived growth factor receptor alpha)

Set: PMC9243239-DataSheet 1.docx-0-AKT1 AKT1
Study: PMC9243239
